# lipid carrier activity

Organism: Caenorhabditis elegans
Source: Gene Ontology annotations
Aspect: molecular function
Evidence codes: IBA biological aspect of ancestor; IEA electronic annotation; IMP mutant phenotype

Directly binding to a specific lipid and delivering it either to an acceptor molecule or to a specific location.

Genes annotated directly (1):
- cav-2 (Caveolin-2): enables, IMP PMID:19158391

Genes annotated directly: enables, IBA (6):
abt-1 abt-2 abt-4 abt-5 ced-7 mlt-8

Genes annotated directly: enables, IEA; IBA (6):
vit-6, vit-4, vit-3, vit-1, vit-2, vit-5

Further genes annotated to more specific terms (31):
scrm-5 vps-13D epg-3 scrm-1 K08E4.2 Y54F10AR.1 pitp-1 tat-1 tat-3 prel-1 tag-340 scrm-8 Y82E9BR.14 scrm-3 tat-5 Y71G12B.17 scrm-4 scrm-2 abch-1 tag-296 ced-8 scrm-6 scrm-7 tat-4 ZC328.3
atg-9 prel-3 tat-6 tat-2 vps-13A dsc-4

Identifier: GO:0005319
Parent terms: is a molecular carrier activity
Child terms with annotated genes: lipid transfer activity (14); intramembrane lipid carrier activity (20)
